# marginal nerve

Organism: Drosophila melanogaster
Source: FlyBase phenotype annotations (phenotypic class, or the anatomical structure affected)

Nerve that travels through the marginal (and L1) vein (Palka et al., 1979). It carries axons of bristle sensilla of the triple row and the double row plus the large twin sensilla of the margin and the giant sensillum of the radius (Palka et al., 1979).

Genes whose perturbation gives this phenotype (5):
- Atg16 (Autophagy-related 16): Atg16<MI00187> PMID:37248218
- Atg5 (Autophagy-related 5): Atg5<5cc5> PMID:37248218
- Atg8a (Autophagy-related 8a): Atg8a<d4> PMID:37248218; Atg8a<G116X> PMID:37248218
- Lis-1 (Lissencephaly-1): Lis-1<E415> (adult stage) PMID:26598558; Lis-1<k13209> (adult stage) PMID:26598558
- Rubicon (rubicon): Rubicon<f04462> PMID:37248218; Rubicon<fs1> PMID:37248218

Identifier: FBbt:00100113
Synonyms: L1 nerve; L1 sensory nerve; L1 wing nerve
Parent terms: is a wing nerve
Child terms with annotated genes: adult marginal nerve wrapping glial cell (4)
